NR2C1 (nuclear receptor subfamily 2 group C member 1)
Homo sapiens, ChEA3 tissue library, circulatory

Content: genes co-expressed with the factor in samples of this tissue

Co-expressed genes (300):
LUC7L3, WDR19, AHSA2P, ELF2, MLLT10, RNPC3, PCMTD2, MTERF2, CEP57, ZNF638, PEX1, ANKRD26, RNF103, BKGD, PIAS1, CPLANE1, ZNF83, RCOR3, CENPC, SPEF2, ZNF33B, KIAA1143, ZNF91, CCDC66, TDRD3,
ZC3H11A, EPM2AIP1, MRPS31P5, PPIP5K2, CEP70, AC024560.3, ZNF528, ZNF280D, RGPD6, ZNF782, SRSF11, FCHO2, PRDM5, USF3, TRIM33, SREK1, ZNF141, TFDP2, RBM26, SOS1, ZBTB44, CNTLN, FAM135A, KMT5B, ZNF248,
CEP95, PHIP, FAXDC2, ZDHHC17, PUS10, DYNC2I1, JMY, CLK4, CCDC146, ZNF480, EFCAB13, WASL, ZMYM6, MBD5, VAMP4, LRIG2, ZNF44, UBN2, ZNF708, RUFY3, ABI2, OGT, PPM1A, ODF2L, ZFYVE16,
ATF7IP, ZMYM2, TRMT13, SNX13, LUC7L2, TEX9, ASCC1, ZNF529, PBX1, SEMA6A, LRRC37BP1, BAZ2B, BPTF, SH3YL1, CREBZF, TRPM7, FBXO25, LRRC37B, KMT2C, PPM1L, ARID2, GATAD1, ZNF37A, GPBP1, DMTF1,
GK5, CHD9, CFLAR, ADCY10P1, REV3L, NFAT5, ICE2, ZNF84, ZNF224, AK9, ZNF791, NCBP3, POGZ, SENP6, ZNF347, ZNF506, DDX17, SECISBP2L, PAXBP1, NSD3, MEF2A, CREB1, TUT4, ZNF136, NEK1,
ANKRD10, BMS1P1, ARL17A, SCAI, SHPRH, HECTD2, SCAF11, MYSM1, PHF3, KCNT2, FRA10AC1, KDM6A, RBM33, SOS2, ESCO1, IRAK1BP1, GAB1, CCSER2, AGO3, FNTA, ZNF546, HMBOX1, SMAD4, WAC, PCMTD1,
KLHL24, VEZF1, FAM76B, MAPK8, ZNF233, CBR4, ZNF254, PTBP2, MLH3, DYRK1A, KANSL1L, CEP162, PCM1, ZSCAN30, DNM3, SYT15, FBXL4, LYST, MBTD1, ZNF445, NR2C2, ERBIN, CECR7, CCDC144BP, BCLAF3,
MKLN1, ZNF510, NIPSNAP2, LCORL, ATRX, KRABD5, GOLGA8N, POU2F1, ZNF441, QKI, KIF27, PLEKHA1, CBLB, ZNF207, SLC25A27, DPH6, CCDC90B, ZNF577, ABCA5, TIA1, ZNF33A, FAM13B, ZC3H6, SRSF10, KATNAL2,
ZNF559, SUGT1, ATOSA, LONRF1, RBM39, PRPF39, RAB3IP, STARD9, CYB5R4, WASH5P, TTBK2, WHAMMP2, USP49, ZKSCAN8, NIPBL, PDE7A, TERF1, RBL2, TRDMT1, N4BP2L2, TTC14, RORA, PROX1, PTGR2, APOL4,
CLN5, CCNC, USP33, APPL1, GOLGA8J, VPS13A, ZNF606, EFHC1, NAA16, ZNF37BP, POLK, SSBP2, AGO4, RRAGD, CDKL5, MUC20, OMG, RBM6, NPEPPS, TET2, RPAP2, ZNF75D, USP45, PLEKHA5, LRCH3,
AKAP9, ZNF154, PCNX4, OXR1, ZNF326, CEP350, FGF13, PNISR, ARHGEF9, CCDC122, ABRAXAS1, EPB41L4A, SOX5, ARHGAP5, NEMF, ZNF471, CCDC125, SLC25A36, KHDC4, CCDC14, CARF, SMAD2, MAK, ARID1B, DENND4A,
RPL5P13, ZNF431, ZNF808, NPAT, HIPK3, PPP4R3B, ANGEL2, NKTR, MYORG, ATAD2B, RBM5, ZNF25, SLC6A20, MTRNR2L12, STRN, ZNF780B, SF3B1, SMC5, PPP2R3A, SECISBP2, NHLRC2, NOPCHAP1, SLC35A3, STK3, EIF4E3
